Relations of Homo sapiens PMAIP1 in curated interaction databases, through Pathway Commons

PMAIP1 interacts with ACBD3 (BioGRID) [PMID 32913203]; AGTRAP (BioGRID) [PMID 32913203]; AK2 (BioGRID) [PMID 32913203]; ALDH3A2 (BioGRID) [PMID 32913203]; ANP32B (BioGRID) [PMID 32913203]; ANP32E (BioGRID) [PMID 32913203]; ANXA2 (BioGRID) [PMID 32913203]; APEX1 (BioGRID) [PMID 32913203]; ARF4 (BioGRID) [PMID 32913203]; ARL8B (BioGRID) [PMID 32913203]; ATF2 (BIND) [PMID 15546613]; ATP11C (BioGRID) [PMID 32913203]; ATP1A1 (BioGRID) [PMID 32913203]; ATP1B1 (BioGRID) [PMID 32913203]; ATP1B3 (BioGRID) [PMID 32913203]; ATP2A2 (BioGRID) [PMID 32913203]; ATP2B1 (BioGRID) [PMID 32913203]; ATP2B4 (BioGRID) [PMID 32913203]; ATP6V1G1 (BioGRID) [PMID 32913203]; BAX (BioGRID/HPRD) [PMID 15705586]; BCAP31 (BioGRID) [PMID 32913203]; BCL2 (IntAct/BioGRID/HPRD) [PMID 10807576, 15694340, 21454712]; BCL2A1 (BIND/BioGRID/HPRD) [PMID 15694340]; BCL2L1 (IntAct/BioGRID/HPRD) [PMID 10807576, 15694340, 15721256, 21454712]; BCL2L11 (IntAct) [PMID 23374347].
PMAIP1 interacts with BCL2L2 (IntAct) [PMID 15694340]; BCL2L2-PABPN1 (IntAct) [PMID 15694340]; BSG (BioGRID) [PMID 32913203]; BTF3 (BioGRID) [PMID 32913203]; BTF3L4 (BioGRID) [PMID 32913203]; CCDC124 (BioGRID) [PMID 32913203]; CD99 (BioGRID) [PMID 32913203]; CDC42 (BioGRID) [PMID 32913203]; CKAP4 (BioGRID) [PMID 32913203]; CKMT1A (BioGRID) [PMID 32913203]; CKMT1B (BioGRID) [PMID 32913203]; CNP (BioGRID) [PMID 32913203]; COA6 (BioGRID) [PMID 32913203]; COPB2 (BioGRID) [PMID 32913203]; COX17 (BioGRID) [PMID 32913203]; COX4I1 (BioGRID) [PMID 32913203]; COX5A (BioGRID) [PMID 32913203]; COX7A2 (BioGRID) [PMID 32913203]; COX7C (BioGRID) [PMID 32913203]; CPNE3 (BioGRID) [PMID 32913203]; CSE1L (BioGRID) [PMID 32913203]; CUL5 (BioGRID) [PMID 27591266]; DCD (BioGRID) [PMID 32913203]; DDOST (BioGRID) [PMID 32913203]; DDT (BioGRID) [PMID 32913203].
PMAIP1 interacts with DNAJC5 (BioGRID) [PMID 32913203]; DNAJC7 (BioGRID) [PMID 32913203]; DNAJC8 (BioGRID) [PMID 32913203]; DSG2 (BioGRID) [PMID 32913203]; E2F1 (BIND) [PMID 11799066, 11799067]; E2F4 (BIND) [PMID 11799066, 11799067, 15525513]; EIF5B (BioGRID) [PMID 32913203]; ELAVL1 (BioGRID) [PMID 19322201]; EPB41L2 (BioGRID) [PMID 32913203]; EPB41L3 (BioGRID) [PMID 32913203]; ERLIN2 (BioGRID) [PMID 32913203]; ERO1A (BioGRID) [PMID 32913203]; ESYT1 (BioGRID) [PMID 32913203]; ETFA (BioGRID) [PMID 32913203]; EZR (BioGRID) [PMID 32913203]; FKBP1A (BioGRID) [PMID 32913203]; FKBP3 (BioGRID) [PMID 32913203]; GDI2 (BioGRID) [PMID 32913203]; GNA14 (BioGRID) [PMID 32913203]; GNAI2 (BioGRID) [PMID 32913203]; GNAI3 (BioGRID) [PMID 32913203]; GNAS (BioGRID) [PMID 32913203]; GNB1 (BioGRID) [PMID 32913203]; GNB2 (BioGRID) [PMID 32913203]; GNG12 (BioGRID) [PMID 32913203].
PMAIP1 interacts with GSK3B (IntAct/BioGRID) [PMID 21900206]; HACD3 (BioGRID) [PMID 32913203]; HIGD1A (BioGRID) [PMID 32913203]; HLA-A (BioGRID) [PMID 32913203]; HLA-B (BioGRID) [PMID 32913203]; HMGN1 (BioGRID) [PMID 32913203]; HMGN4 (BioGRID) [PMID 32913203]; HUWE1 (BioGRID) [PMID 21907705]; HYPK (BioGRID) [PMID 32913203]; IGF2R (BioGRID) [PMID 32913203]; JUN (BIND) [PMID 15546613]; JUP (BioGRID) [PMID 32913203]; KLHDC4 (BioGRID) [PMID 32913203]; KLRG2 (BioGRID) [PMID 32913203]; KPNA2 (BioGRID) [PMID 32913203]; KRAS (BioGRID) [PMID 32913203]; LMAN1 (BioGRID) [PMID 32913203]; LRRC59 (BioGRID) [PMID 32913203]; MCL1 (IntAct/BioGRID/HPRD) [PMID 15694340, 15721256, 15901672, 16697956, 19148187, 20085765 and 16 more]; MDH1 (BioGRID) [PMID 32913203]; MED4 (IntAct/BioGRID) [PMID 25281560]; MT-CO2 (BioGRID) [PMID 32913203]; MTPN (BioGRID) [PMID 32913203]; MYC (BIND) [PMID 15856024]; MYCN (IntAct) [PMID 26859456].
PMAIP1 interacts with NDUFB11 (BioGRID) [PMID 32913203]; NEDD8 (BioGRID) [PMID 32913203]; NUDT21 (BioGRID) [PMID 32913203]; ONECUT1 (BIND) [PMID 14988562]; P4HB (BioGRID) [PMID 32913203]; PDIA6 (BioGRID) [PMID 32913203]; PEBP1 (BioGRID) [PMID 32913203]; PGRMC1 (BioGRID) [PMID 32913203]; PHB1 (BioGRID) [PMID 32913203]; PITPNB (BioGRID) [PMID 32913203]; POLR2A (BIND) [PMID 15899964]; PPA1 (BioGRID) [PMID 32913203]; PPBP (IntAct/HPRD) [PMID 16169070]; PPP2R5B (BioGRID) [PMID 32913203]; PRDX4 (BioGRID) [PMID 32913203]; PRDX6 (BioGRID) [PMID 32913203]; PRKCSH (BioGRID) [PMID 32913203]; PSMC5 (BioGRID) [PMID 32913203]; RAB10 (BioGRID) [PMID 32913203]; RAB11A (BioGRID) [PMID 32913203]; RAB14 (BioGRID) [PMID 32913203]; RAB1B (BioGRID) [PMID 32913203]; RAB2A (IntAct/BioGRID) [PMID 32296183, 32913203]; RAB35 (BioGRID) [PMID 32913203]; RAB5A (BioGRID) [PMID 32913203].
PMAIP1 interacts with RAB5C (BioGRID) [PMID 32913203]; RAB6A (BioGRID) [PMID 32913203]; RAB7A (BioGRID) [PMID 32913203]; RAB9A (BioGRID) [PMID 32913203]; RALA (BioGRID) [PMID 32913203]; RAP1A (BioGRID) [PMID 32913203]; RAP2C (BioGRID) [PMID 32913203]; RB1 (BIND) [PMID 12391156]; RBL2 (BIND) [PMID 15525513]; RBX1 (BioGRID) [PMID 32913203]; RHOA (BioGRID) [PMID 32913203]; RIOK1 (BioGRID) [PMID 32913203]; RNF7 (BioGRID) [PMID 27591266]; RP2 (BioGRID) [PMID 32913203]; RPN2 (BioGRID) [PMID 32913203]; RRAS2 (BioGRID) [PMID 32913203]; SCAMP3 (BioGRID) [PMID 32913203]; SEC22B (BioGRID) [PMID 32913203]; SFXN1 (BioGRID) [PMID 32913203]; SLC12A2 (BioGRID) [PMID 32913203]; SLC16A1 (BioGRID) [PMID 32913203]; SLC1A3 (BioGRID) [PMID 32913203]; SLC1A5 (BioGRID) [PMID 32913203]; SLC3A2 (BioGRID) [PMID 32913203]; SLC7A1 (BioGRID) [PMID 32913203].
PMAIP1 interacts with SLC7A5 (BioGRID) [PMID 32913203]; SNAP23 (BioGRID) [PMID 32913203]; SNRNP27 (BioGRID) [PMID 32913203]; SNX2 (BioGRID) [PMID 32913203]; SQSTM1 (BioGRID) [PMID 34332177]; SRPRB (BioGRID) [PMID 32913203]; STMN2 (BioGRID) [PMID 32913203]; STOML2 (BioGRID) [PMID 32913203]; STT3A (BioGRID) [PMID 32913203]; STT3B (BioGRID) [PMID 32913203]; STUB1 (BioGRID) [PMID 32913203]; STX12 (BioGRID) [PMID 32913203]; STX4 (BioGRID) [PMID 32913203]; STX7 (BioGRID) [PMID 32913203]; STXBP3 (BioGRID) [PMID 32913203]; TAF1 (BIND) [PMID 15899964, 15988478]; TALDO1 (BioGRID) [PMID 32913203]; TBC1D10B (BioGRID) [PMID 32913203]; TBL2 (BioGRID) [PMID 32913203]; TFRC (BioGRID) [PMID 32913203]; TMED10 (BioGRID) [PMID 32913203]; TMED2 (BioGRID) [PMID 32913203]; TMED9 (BioGRID) [PMID 32913203]; TMEM30A (BioGRID) [PMID 32913203]; TMX1 (BioGRID) [PMID 32913203].
PMAIP1 interacts with TPD52L2 (BioGRID) [PMID 32913203]; TXNDC5 (BioGRID) [PMID 32913203]; UBE2D1 (BioGRID) [PMID 32913203]; UBE2D2 (BioGRID) [PMID 32913203]; UBE2F (BioGRID) [PMID 33184273]; UBE2N (BioGRID) [PMID 32913203]; UCHL1 (BioGRID) [PMID 23499448]; VAMP3 (BioGRID) [PMID 32913203]; VAMP7 (BioGRID) [PMID 32913203]; VAPA (BioGRID) [PMID 32913203]; VPS35 (BioGRID) [PMID 32913203]; YARS1 (BioGRID) [PMID 32913203]; ZBTB16 (IntAct/BioGRID/HPRD) [PMID 16169070]; ZBTB17 (BIND) [PMID 15856024]; ZMPSTE24 (BioGRID) [PMID 32913203]; ZNF593 (BioGRID) [PMID 32913203]; ZRANB2 (BioGRID) [PMID 32913203].
PMAIP1 is in a complex with MCL1 (IntAct) [PMID 14634621, 14681455, 25618543].